Organism: Homo sapiens
Source: Rat Genome Database disease ontology annotations
Evidence codes: IAGP association of genotype and phenotype

Genes annotated directly (1):
- ADAM17 (ADAM metallopeptidase domain 17): IAGP from ClinVar; IAGP from OMIM; IAGP from ClinVar PMID:16199547; 5 more

Disease: neonatal inflammatory skin and bowel disease 1
An autoinflammatory disease that has material basis in homozygous mutation in the ADAM17 gene on chromosome 2p25.
Identifier: DOID:0061192
Synonyms: ADAM17-RELATED CONDITION; NISBD1
Parent terms: is a autosomal recessive disease; is a autoinflammatory disease; is a myocarditis; is a Neonatal Inflammatory Skin and Bowel Disease
